# actin filament organization (GO:0007015)

Organism: Drosophila melanogaster
Source: FlyEnrichr library GO Biological Process 2018
Set type: genes annotated to a Gene Ontology biological process

Genes (77):
Act88F, Arp2, bnk, bt, btsz, capt, capu, Cdc42, cdi, Ced-12, chic, cindr, ck, cpa, cpb, DAAM, Dcp-1, dia, Delta, dyl, ena, Fim, gek, Girdin, Hakai,
Hip1, hts, IKKepsilon, IRSp53, jar, Khc, Lasp, m, mew, Mhc, Mical, Msp300, Mtl, mys, N, Nup154, p130CAS, Pak3, Pi4KIIIalpha, pico, Pka-R1, qua, Rac1, Ret, Rho1,
RhoBTB, RhoGEF2, RhoL, RhoU, sax, SCAR, SelR, Shroom, sick, Smn, sn, spir, Spn, Sry-alpha, swa, tal-1A, tal-2A, tal-3A, tal-AA, Tm1, Tm2, tmod, tsr, tyn, up,
wash, zye
